Disease: subacute sclerosing panencephalitis
Species: Xenopus tropicalis
Database: Alliance of Genome Resources disease annotations
Description: A viral encephalitis that has material basis in persistent central nervous system infection of the wild-type measles virus (Morbillivirus hominis) characterized by onset of personality or behavioral changes and intellectual deterioriation years after initial infection, followed by progressive decline in motor function, akinetic mutism or coma, and death. Higher incidence or shorter latency periods may be observed in those initially infected under the age of 2 or in cases of intrafamilial transmission.
Identifier: DOID:8970
Synonyms: Dawson's encephalitis; Dawson's inclusion body encephalitis; inclusion body encephalitis, measles; SSPE; subacute sclerosing leukoencephalitis; subacute sclerosing leukoencephalopathy
Parent terms: is a viral encephalitis; is a measles; is a Slow Virus Diseases
Child terms with annotated genes: Nasu-Hakola disease (1)
Evidence codes: IEA electronic annotation

Associated genes (6):
- ace (angiotensin I converting enzyme): implicated via orthology, IEA based on ACE (Hsa)
- ifnl3 (interferon lambda 3 gene 1): marker via orthology, IEA based on IFNL1 (Hsa)
- ifnl3.4 (interferon lambda 3 gene 4): marker via orthology, IEA based on IFNL1 (Hsa)
- LOC100329164 (interferon lambda3): marker via orthology, IEA based on IFNL1 (Hsa)
- LOC101734074 (interferon lambda-3): marker via orthology, IEA based on IFNL1 (Hsa)
- LOC101734966 (interferon lambda-3): marker via orthology, IEA based on IFNL1 (Hsa)

Further genes annotated to more specific terms (1):
tyrobp
